vulB1 posterior
Caenorhabditis elegans, WormBase anatomy annotations

Hermaphrodite vulva

Identifier: WBbt:0004434
Parent terms: is a vulB1

Genes expressed here (2):
- mab-5 (Homeobox protein mab-5): WBPaper00001798
- nhr-57 (Nuclear hormone receptor family member nhr-57): WBPaper00056812
